# intracranial aneurysm

Organism: Homo sapiens
Source: Alliance of Genome Resources disease annotations
Evidence codes: IAGP association of genotype and phenotype; IDA direct assay; IEA electronic annotation; IEP expression pattern

Abnormal outpouching in the wall of intracranial blood vessels. Most common are the saccular (berry) aneurysms located at branch points in CIRCLE OF WILLIS at the base of the brain. Vessel rupture results in SUBARACHNOID HEMORRHAGE or INTRACRANIAL HEMORRHAGES. Giant aneurysms (>2.5 cm in diameter) may compress adjacent structures, including the OCULOMOTOR NERVE. (From Adams et al., Principles of Neurology, 6th ed, p841)

Associated genes (32):
- MMP2 (matrix metallopeptidase 2): implicated, IAGP PMID:16961137 | marker via orthology, IEA based on Mmp2 (Rno) | marker, IEP PMID:9724118
- CTSK (cathepsin K): marker, IEP PMID:18635848 | marker via orthology, IEA based on Ctsk (Rno)
- ENG (endoglin): implicated, IAGP PMID:10223461; IAGP PMID:19299629
- ARHGEF17 (Rho guanine nucleotide exchange factor 17): implicated via orthology, IEA based on arhgef17 (Dre)
- COL22A1 (collagen type XXII alpha 1 chain): implicated, IAGP PMID:30541770
- CTSS (cathepsin S): marker via orthology, IEA based on Ctss (Rno) | marker, IEP PMID:18635848
- VCAN (versican): implicated, IAGP PMID:16917090
- VEGFA (vascular endothelial growth factor A): marker, IEP PMID:32602008
- SOX17 (SRY-box transcription factor 17): marker, IEP PMID:25596186 | implicated, IAGP PMID:22961961; IAGP PMID:29191544; IAGP PMID:18997786; 2 more
- MIR143 (microRNA 143): marker, IEP PMID:30201338; IEP PMID:32602008
- KLF5 (KLF transcription factor 5): marker, IEP PMID:30201338
- PKD1 (polycystin 1, transient receptor potential channel interacting): implicated, IAGP PMID:12842373
- TIMP2 (TIMP metallopeptidase inhibitor 2): marker via orthology, IEA based on Timp2 (Rno)
- MIR145 (microRNA 145): marker, IEP PMID:30201338
- AGER (advanced glycosylation end-product specific receptor): marker via orthology, IEA based on Ager (Rno)
- MMP9 (matrix metallopeptidase 9): implicated, IAGP PMID:16961137 | marker via orthology, IEA based on Mmp9 (Rno) | marker, IEP PMID:9310982; IEP PMID:32602008
- TNF (tumor necrosis factor): implicated via orthology, IEA based on Tnf (Rno)
- AOC3 (amine oxidase copper containing 3): marker via orthology, IEA based on Aoc3 (Rno)
- EDN1 (endothelin 1): marker, IEP PMID:32602008
- VWF (von Willebrand factor): marker, IEP PMID:32602008
- MMP14 (matrix metallopeptidase 14): marker, IEP PMID:9724118
- KMT2D (lysine methyltransferase 2D): implicated, IAGP PMID:30121816
- PKD2 (polycystin 2, transient receptor potential cation channel): implicated, IAGP PMID:12842373
- BCL2 (BCL2 apoptosis regulator): implicated, IDA PMID:25316629
- TIMP1 (TIMP metallopeptidase inhibitor 1): marker via orthology, IEA based on Timp1 (Rno)
- CST3 (cystatin C): marker, IEP PMID:18635848 | marker via orthology, IEA based on Cst3 (Rno)
- COL1A2 (collagen type I alpha 2 chain): implicated, IAGP PMID:14739420
- NOS3 (nitric oxide synthase 3): marker via orthology, IEA based on Nos3 (Rno)
- IL6 (interleukin 6): implicated, IAGP PMID:16648144
- CTSB (cathepsin B): marker via orthology, IEA based on Ctsb (Rno) | marker, IEP PMID:18635848
- CCN1 (cellular communication network factor 1): marker via orthology, IEA based on Ccn1 (Rno)
- CCL2 (C-C motif chemokine ligand 2): marker via orthology, IEA based on Ccl2 (Rno)

Shown not to apply (2):
- MMP12 (matrix metallopeptidase 12): not implicated, IAGP PMID:11546917
- SOX17 : not implicated, IAGP PMID:31250579

Further genes annotated to more specific terms (1):
THSD1

Identifier: DOID:10941
Synonyms: Anterior Cerebral Artery Aneurysm; Anterior Communicating Artery Aneurysm; Basilar Artery Aneurysm; basilar artery aneurysms; Berry Aneurysm; Berry Aneurysms
Parent terms: is a intracranial arterial disease; is a cerebral arterial disease; is a Aneurysm
Child terms with annotated genes: intracranial berry aneurysm (1)
